# 143B

Organism: Homo sapiens
Source: Harmonizome dataset Klijn et al., Nat. Biotechnol., 2015 Cell Line Gene Expression Profiles
Set type: cell line
Association: gene-cell line associations by differential expression of gene across cell lines
Measurement: gene expression by RNA-seq

Human fibroblast osteosarcoma cell line lacking the thymidine kinase (TK) gene. (BRENDA Tissue and Enzyme Source Ontology, BTO_0003167)

High expression (840):
WDR77, DDX20, PHGDH, ATP5PB, SF3B4, WARS2, HSPA8, LRIG2, KMT2A, UBAP2L, PSRC1, SCLY, TTF2, NUCLEOLIN, MSANTD2, DUBR, TIPIN, IPO11, SENP3-EIF4A1, CAPZA1, NUP98, CDC25A, SNORD14D, DCLRE1B, DCAF4,
UBE2F-SCLY, MYH3, MAP7D3, SLC16A1-AS1, SNORD14C, WDR3, THADA, SCO1, EIF5, SNORD14E, ILF2, RARS1, NBPF15, DTYMK, PHF5A, IPO7, DHX35, SNORD49A, SUSD5, LARS2, THAP4, PSMA5, MRPL9, UTP14A, CHCHD4,
TPM3, BCAS2, POLE2, STRIP1, SIKE1, MCFD2, ABT1, ST7L, FASTKD3, IMP3, LOC100288181, EIF4A1, TIGD1, FEZ2, TLCD5, TYMSOS, CCDC66, RRP8, LRRC20, TRMT5, SAFB2, ZWILCH, SENP3, NOP56, RPL26L1,
LY6K, EMC3-AS1, CIP2A, MCM10, RIC8A, GEMIN5, NOL6, ELAC2, CTTNBP2NL, AP4B1, UBASH3B, TCHP, MAN1A2, STAG1, SPAG17, SF3A3, CEBPZ, BCS1L, ARHGEF12, SKA3, SUPT16H, DDX21, DUSP7, OAZ3, TTI1,
ZNF697, HERC2P10, SNORD65, FASTKD2, FANCE, EXOSC3, DYNC1H1, TYMS, TFAM, AP4B1-AS1, KRAS, TRNT1, GPR3, CCT6A, CSDE1, WDR75, TNPO1, PFAS, SNORA71C, ZNF239, PPARGC1B, TSR1, TMEM88, DMAC1, GNAI3,
RTEL1, EIF2S1, PUM3, TRIM33, ZNF839, KCNAB3, APLN, ORC1, NAGS, COX10, ENOSF1, SRBD1, RBM22, ICE1, LOC100268168, MB21D2, PAICS, METAP1D, SCUBE3, TOMM5, EMC6, ATR, PDPR, DCUN1D5, GRPEL1,
TRIP12, ARL9, SLIRP, DDX39B, PDCD2, CDK5RAP1, SART1, ABCE1, KCNC4, ASB1, ALKBH1, SSR3, NOLC1, ELP5, SNORD12B, HPDL, PWP2, C9orf40, RBM8A, MRPL21, MSH6, DLST, ELOA, ATP6V1G2-DDX39B, UMPS,
RBM14, MAP4K5, UBE4A, ERCC8, CLMP, ZC3H14, LOC100506257, BCCIP, ANGPT2, SLC13A3, RAN, TARDBP, SNORA26, MYBBP1A, PIP5K1A, ALX3, LOC257396, LANCL2, PRMT3, ZCCHC9, NIP7, RFWD3, IKBIP, TRMT61A, XRCC3,
MED6, PPRC1, PFDN4, TIMM22, SNHG17, YTHDF1, ATXN7L2, INTS3, DYNC2H1, OAF, DNAJC11, TIMM8A, PSMD2, RPP14, BUD13, TOE1, MTHFD1, PRKAR2A, CLUH, VPS9D1-AS1, CDCA4, TTC4, FAM217B, EIF3F, PROB1,
UROD, PRMT5-AS1, SLC25A12, MROH7-TTC4, FARSB, MCIDAS, USP46, ZCCHC4, PAPOLA, PIGW, PSMD1, DHX30, GFM1, RANBP6, NUP153, RCL1, MRPL20, THOC1, NCBP3, FOCAD, DNMBP-AS1, BOK, NDUFA10, XRCC5, EIF3J,
CDH4, MRPL46, TMEM237, RBM14-RBM4, CCNK, TOMM34, KIAA0586, PIK3R4, ZBTB11-AS1, OSGEPL1, RRP9, NR2C2, DHX9, PARS2, MIR1292, RPSA, ZNF280C, MRPL3, NUP88, CDC20, FRMD6-AS1, LYRM7, TEAD4, POLR3C, TRMT10C,
COA7, PNN, SNORA52, DDX56, SNHG4, DICER1, GINS2, RFT1, ATP5MG, NSUN2, GEMIN4, AFG2B, ZGPAT, SNORA67, TXNRD2, RAE1, DIDO1, LCTL, SLC35G1, WRNIP1, NUP93, SRP72, PPIL1, DIS3L, CCDC85C,
SACS, NUDT16, ADGRG4, TRIM66, RRM1, DNMBP, SHISAL2B, PDSS1, C1QBP, TWF2, AMER1, NRGN, LYAR, MIX23, LRPPRC, CCDC51, GMEB2, U2AF1, SNAPC1, PDE12, HAUS6, NGDN, SRR, TPD52L2, TRIM45,
PMS1, BATF3, DHX33, PRMT5, PURA, HJURP, CEPT1, MSH3, BMS1, NOC3L, NRAS, IQCJ-SCHIP1, UTP15, COPS7B, PPAT, GPS2, PNO1, PELP1, EIF4G2, LAS1L, GDAP2, THAP3, SLC16A1, NEMP2, NIN,
IPO5, SCHIP1, PRDX3, CTR9, ASB3, SNORA71A, EIF1AD, PITPNA-AS1, HIPK1, APTX, CCT5, HASPIN, CHIC1, POLR3B, MIR4745, EMILIN2, TUBB6, PRMT6, HELLS, PGM2, YY1, POLR1E, RNF25, NONO, EXOC2,
ARIH2, PPWD1, RPAP3, ATIC, COPS3, SNORA3A, TMEM123, MMS19, ATRIP, TIMM10B, GPR75-ASB3, LOC283922, ING5, BUB1B, TDP1, EMILIN3, MRPL35, OGFOD1, FAM86JP, JPX, NCBP2AS2, DDX50, PSMG1, CSTF1, MAIP1,
DDX24, BZW1, UHRF1, KIAA0753, GEMIN6, PRELID3B, RIOX1, WDHD1, MNAT1, HSPD1, WDR4, STOML2, DCAF1, PGGT1B, NEURL4, ERCC6L, SNHG10, FIP1L1, TASOR2, RUVBL1, FXN, RAD18, TEX261, E2F4, JRK,
TIMM21, GIGYF2, RRP1B, PSMG4, RBM44, LIAT1, SPRED1, CFL1, CNBP, MRPL11, TMCC1-DT, GATB, MRPS21, SLF2, CWC22, DEPDC1B, TSSC4, POLR3A, NRDE2, TMEM218, ARHGEF28, CTPS1, FCF1, ILKAP, PSMD13,
UQCR10, SMCR8, PABPC4, SMYD4, WNK4, CRIM1, RPL14, VOPP1, LRTM3, RIN1, TRMT6, MTG2, EBNA1BP2, CHD1L, UBE3A, NAF1, FRMD4A, CCN2, FRMD3, ESF1, PSMA7, POLR2B, SHB, UTP20, NUP54,
CSKMT, SNORA3B, GLRX5, UBIAD1, BBX, RNF216P1, SNORD2, MRPS27, NEMF, IDH3B, EIF5A, RRP1, MRM3, CREB5, TOMM22, HMGA1, RAP1A, ZBTB2, NUTM2A-AS1, NAA15, FYRD1, MRTO4, AMPD2, SNORD48, MRPS30,
KLHL18, C11orf68, SIX4, LINC00471, DMC1, FOSL1, HAUS2, AURKB, BRMS1, FAM81A, MCL1, MRPS18B, TRA2B, IMPDH2, COPS2, CSNK2A2, EMG1, WDR43, FAM24B-CUZD1, TRIP13, BNIP1, QTRT2, ROBO3, DHX36, NUDC,
ATP6V0E2-AS1, KATNB1, SNORA13, MUTYH, MAPKBP1, SNRPC, GNL3, NDC1, ABHD14B, ADSL, HAUS7, MTREX, ILF3-DT, HHEX, NOP58, DNAJB7, SIVA1, MAPK8, SNORD50B, NUP155, SMPD5, MARS2, IPO4, SNHG7, DDX46,
POLR1F, C1orf174, LOC202181, ACTR8, DANCR, GTF2H2, APOOL, ATG3, HSD11B1L, PRKCE, UBAC2-AS1, PRPF8, PRECSIT, ADRM1, CHD1, RPE, HAX1, PSMC1, AQR, CSE1L, PRPF38B, HSPA14, SCRN1, LSM11, USP10,
LOC401052, ZNF35, PALS1, MRPL17, ZZZ3, BYSL, SNORA10, MRGBP, GTF2H2C_2, C1orf162, RIOX2, LRR1, CWC27, CTDNEP1, BANF1, RLIM, PCNX4, DPH3, INO80, GPHN, PALS2, ZBTB9, GRAMD1B, ZFR, GTPBP4,
PRPF3, CPSF2, SKP2, AMIGO1, ACO1, TBL3, SNAPIN, IGF2BP2, HNRNPAB, FXR2, SUV39H2, CKMT2-AS1, BAHD1, DUT, BDP1, RBM4, BSX, PREX1, LINC02693, BRPF1, MCM3AP-AS1, AP4S1, CDCA7, TUBGCP5, CINP,
SF3B2, AEN, RRS1, RPS21, COPS9, RTCB, ZC3H15, DNAAF2, HOMER1, GPR176, TMEM201, CEP152, PLAGL2, DCTPP1, MCM2, RBM25, CSTF2T, GMPS, LOC100130428, LINC00667, MTRR, GMFB, SLC25A22, PIN4, EPN2,
CABP7, MRPL36, MRPL2, FHL1, RASGRF2, ZDBF2, DNAJC13, SLC20A1, VEPH1, GPR137C, ANAPC13, LOC654342, UQCC1, TSLIG3B, CHD5, WDR20, GART, UBE2V1, LOC399815, MT1E, PTBP1, MRPS22, PDCD11, DCLRE1A, ZBTB24,
TOMM6, THBS4, WDR46, SRSF1, DRG2, SNORA63, ASXL1, CYB5D1, WDCP, WRAP53, PI4KB, SIMC1, GUSBP1, RIN3, CDC5L, IGF2BP1, COMMD8, SNORA4, NPM3, ZNF22-AS1, RAD51B, ACSL4, ZNF142, POLR3G, MFN2,
MIS12, SNORA62, TAF1, KARS1, MIR1248, EDRF1, ATP6V1D, RPRD1B, SNORD47, ERH, DIMT1, BTF3, PHETA2, MAK16, CENPS, CLCC1, EEF2KMT, ZNF22, ACTR5, HSP90AA1, CACNB4, ZHX3, SNHG29, FLJ44635, FLNC,
MTBP, TIMMDC1, BTBD7, ANP32A, RAET1K, UBE2E3, JUN, SV2A, ZWINT, CWF19L1, TAP2, GAR1, OTUD7B, WDR12, SRFBP1, RIOK2, RPUSD2, RTEL1-TNFRSF6B, CSNK1A1, PABIR1, BRIX1, SNHG11, SNORA16A, NOL11, MTNAP1,
TSN, LIN52, PNPT1, RWDD4, ELOA-AS1, KPNB1, PPM1M, AAMP, AEBP1, SNORA81, ABHD16B, SNORD139, ANKRD36C, ZBTB14, SCNM1, EXOSC7, NABP1, MLH1, LOC646778, NFX1, ITPRIP, AHCYL1, C9orf43, SAAL1, RPP30,
CENPS-CORT, XPO5, RAB12, LOC100507283, DOCK4, DHX38, UTP4, DDX19A, YLPM1, R3HCC1L, SH2D5, PSMD4, PSMB6, KIF2A, TOP1, PSMF1, DTD1, CEP135, PSMD6, NMD3, MRPL23, LETM2, EIF4G1, HCG18, SMARCD1,
RBFOX3, PFN1, PA2G4, CHCHD3, RNF7, HNRNPK, ZZEF1, PLCD4, RBMS2, TNFAIP8L2-SCNM1, ENO1, DEK, PRMT7, DDX18, CENPV, ARFRP1, LINC00342, AFAP1L1, MDC1, NAA35, POFUT1, MKRN2, GPATCH2L, TMEM158, NUDT21,
BTNL9, SLX9, MCM3AP, ELP6, SPDL1, PEAR1, SERBP1, LOC100506562, DNAAF5, PPP6R3, ARMH4, RBM19, AKAP10, DUSP1, PTCD2

Low expression (730):
UBE2Q1 FLAD1 ADAR SSR2 PYGO2 KRTCAP2 YY1AP1 SCAMP3 GON4L UBQLN4 RAB5B PBXIP1 MTX1 LAMTOR2 RIT1 MIR555 DAP3 FDPS ASH1L THBS3 NPEPPS ZNF585B ZNF283 SLC50A1 MSTO1
SLC25A44 ZBTB7B RUSC1-AS1 NAXE CYTH1 CORO6 CLK2 CCDC120 MSTO2P RUSC1 HIBADH ZNF284 TAX1BP1 LOC100505666 RETREG3 MAGIX ZNF404 ASH1L-AS1 SCARNA9 ZNF585A ACBD4 UBC JUND RAB3D RHBDD1
WDR13 PMVK HBP1 ZNF137P CATSPERG MYO18A EIF3K ARL8A TXLNA WNT4 AGO4 RAB6A SLC16A8 LRRC37B MED14 ZNF28 HAGH PHOX2A ATP6AP2 ZNF600 TBC1D17 LOC653739 TCP11L2 CAMKK2 ZNF701
ACOX1 ZNF223 FLOT2 RNF103 ADAM15 ARF5 MIR4750 ABHD15 LOC100510710 TMEM219 MIR4800 USP9X PICK1 CCNG2 ZNF846 KANSL1-AS1 CXorf38 INO80B-WBP1 ZC3H6 MACROD2 DCST2 ABCD1 ADAM17 ACOT13 SERPINF2
LINC00957 PPP2R5A CDKN2D EEIG1 SEC16B KDM4B ZSCAN31 SERTAD3 DENND1A ARRDC3 ITPKC CLCN4 PRSS27 PLD3 ZFP30 ARSA DENND6B ZFTRAF1 AAMDC ABCA7 MXD4 ZNF578 SEMA4A TESMIN DPM3
BSDC1 COQ8B TRAPPC9 GOSR1 ZNF611 DNAJB2 MKNK2 SIRT2 SDF2 LOC100287896 BEST1 SLC35A2 SYAP1 CCDC154 CKS1B BCAS3 DBP TES SYNGR2 TMEM120A ZSWIM4 SMIM14 C6orf62 PNRC1 ZNF563
FUT2BP RAB4B PKLR TMEM127 TBC1D7 CASTOR3P MARCHF2 LOC440434 CCDC159 PAX8 BLOC1S3 CANT1 CA11 SGSM3 STPG3 MIA-RAB4B UBA1 THAP8 DHRSX GBA1 SMIM22 RHOT1 UBXN4 SULT1A1 OTUD5
VRK3 GBA1LP WBP1 TMEM50B TOB1 RAB9A BICDL3P ZRSR2 HOOK2 ARPC5 ENTREP3 CCDC24 ZNF93 GTF3A CAPS SFT2D2 EFNA3 ORAI3 MAPK15 NAPSA FOXP3 DNASE2 PRSS36 GRIPAP1 ALDH8A1
VTN FOXH1 RNF224 MUC1 MIR4258 KLHL35 PARP10 KLHL24 WDR45 VMAC CYTH2 ZBED1 JAK3 KCTD13 IPO5P1 KDM5C MIR4667 FAABTP ROGDI S1PR2 MYL6 SHC1 ECH1 PIK3IP1 TBC1D25
HVCN1 AHCYL2 APOBR NOS3 KIAA0930 PDE6G MKRN1 YIPF2 TRAPPC6A BCKDHA WASHC3 SACK1H ZFX COG7 SLC35A1 SULT1A2 TP53TG1 ATP6V1F CACFD1 CCDC125 TAPBP IFT140 PCDHB9 NINJ1 WSB1
WDTC1 LPAR2 ZNF525 ZNF607 SEPTIN9 RIBC1 LYPD3 HDAC6 IQCN CASP10 WDR97 ZNF808 TCEANC EFNA4 CTSF GPKOW BAD ZNF442 POR MPZ C3 LPAR5 SULT2B1 TBX19 CFAP36
DYNC2I1 TMEM14C NDE1 ARRDC1 DHRS1 ZNF468 TOM1 GARIN1A RNF19B ZNF888 UBE2H PRDX4 TRAF4 RALGDS DHX58 ZNF875 CCDC22 EPHX1 TNFSF10 TNFAIP1 TRAPPC2 RABIF ZNF428 LOC100505942 NHLRC4
CLEC16A LOC100506114 ZNF524 LOC728752 HCST ZNF726 RHBDD2 EBP C11orf71 SRRM5 FN3K GRINA CAPN12 ING4 IQANK1 ORMDL3 TAB3 DUSP10 ZNF573 PSPN ZNF383 GRAMD4 DENND10P1 KCNH4 TBC1D3
GLIPR1L1 ZER1 ETV7 SLC34A3 PGLS RAB25 JPH4 FUT2 ULK1 LOC283335 GNB2 EXD3 ZNF44 CASD1 UBN2 STARD10 ZNF880 SYNE4 TP53I13 RAB17 PDZD7 ALPK3 TTC3 OPTN SLC35B3
LRRC37BP1 LIG3 EFNA1 SLC66A3 RBBP7 CHMP2A ZFP14 YPEL5 TBC1D10A DNAJB9 PBX4 TCTN1 PCDHB10 GIT1 TMEM131 LRRC37A2 ZNF253 ATF6B UBQLN2 MBP LOC729162 CYSRT1 HEXIM2 GLMP YPEL3
INO80B MED25 LGALS9 TRAF1 ELK1 GRN ANKIB1 BCLAF3 DCTN2 MAP4K1 HECTD4 LOC284023 PEBP1 TMEM141 MEGF9 STAG3 PLEKHM1 POMT1 OFD1 VPS35L NIT1 NEK8 PHYH FAM89B ZNF702P
LTC4S MPC2 TTYH1 LDLRAD1 RSPH3 DAZAP2 ARL6IP1 SAT1 BCL3 IAH1 ODAD4 ZNF681 AVIL ZNF672 AFMID SUSD2 TESK1 MTHFR ZNF490 BTN3A1 ZNF41 ARFGAP3 RANBP9 CTPS2 CPD
SEPTIN1 PSENEN MOSPD2 TNK2-AS1 TRAFD1 CC2D1A GUK1 GSK3A CASP6 LAMB2P1 PHF8 SLC17A5 ESYT1 STK38L CAPN1 SOD1 ZNF321P CLIC2 TMEM150A ESYT2 FBXO48 FN3KRP RP2 COPA ZNF69
EMC10 SIX5 CFAP206 SYN1 OASL LMTK3 RRAGB OSBP ZNF112 MAN2B1 PCYOX1 DECR2 TOB1-AS1 TBC1D19 LDHD DEPP1 S100A4 DYRK1A NDUFB11 NECTIN4 JUNB TM7SF2 ARHGEF2 MGRN1 ZNF420
ANKRD36BP1 DNAL4 NDFIP1 MIR4315-1 HCN3 RAB21 MAPK3 GARIN5A ZNF506 ZNF816-ZNF321P ZNF433 H4C16 LMF1 KDM3A TMEM191A MTAP DERL1 STX4 NUDT18 USF1 SLC31A1 TK1 OS9 NFKBID PRSS8
TMC6 ZNF300 GSTK1 CDK16 IFIH1 CCNI2 TIRAP BRI3 SIDT2 PRKACA KIFC2 DNAJB1 UXT TSC22D4 CRELD1 SLC9D1 SANBR ZBTB41 JUP WIPF2 CRTC1 LRRC41 FBXW4 ARL2BP LGALS3BP
DNAH3 RHBDL1 ZNF140 AKAP17A DCDC2B MARK4 PUDP DDIT4 DNAAF8 PODXL2 PINK1 PDK2 CFAP263 MMP15 NRN1L RABGAP1 RNASET2 ADAP2 GRIN1 ARPC3 ARAF FBXL20 MROH1 CYBC1 DBI
IQCE NRBP1 TBK1 OAS2 MYC GPR153 MVB12A ZNF816 ALKBH6 TMC8 RBM3 ALDH3B2 METTL25B YIPF4 NR1D1 STAT2 ZNF844 VMA22 DMXL1 NRBP2 VPS28 PGPEP1 SMG7-AS1 GGPS1 PRDX5
TRAPPC3 BBOF1 HSD3B7 GPR108 MALAT1 LOC100130547 VAMP8 PSME1 ZNF709 SLC39A4 SUDS3 ZNF527 SLC15A3 KIAA0319L ATP13A2 PMEL LOC728743 EPS8L1 MIEN1 TSPAN10 LMTK1 PEX11G LIN7B SPPL3 P4HB
CDK19 PAFAH2 USF2 CCDC183 SPATA2L TMEM45B RAB4A CEL SLC22A5 SEMA3B MYBPC2 TMT1A MMP19 UXT-AS1 DCST1 VPS29 PCAT6 UNC119 TSTD1 RNPEPL1 PPME1 TMEM250 ZNF836 WBP2 TMEM248
GOLGB1 CPT1B BPGM MAMSTR SLC25A45 DYNLT3 ABCC6 KDELR1 ZNF610 TMEM214 APOL1 BCL7C CNOT12 CCSAP ZNF761 SNORD98 CDYL FGD3 RRN3P3 CA5BP1 BLVRB UGP2 YWHAG TCTN2 PPM1N
ACYP2 UBE3B CEACAM1 DHRS13 KMT2E FAAP24 FBXL16 TBC1D15 MARF1 LINC01530 ACBD3 LOC100130950 TMC4 MLANA TNS4 PRSS54 LOC113230 CIB1 RAD51L3-RFFL STPG3-AS1 HDHD3 CD74 NMU SSPOP DNAJC4
PPP2R5B LIN37 LOC100652768 FAM50A ODAD1 GGT1 KCNH2 L3MBTL1 GOLGA2 ACTN4 LOC100130856 ZFP36 DEDD GREP1 PPP1CB ARL6IP5 AP2B1 MARVELD3 ACTR1B CLN3 GIPR SH2B2 PRDX2 MARK2 ZNF564
ANXA4 ITM2B PIK3C2B ARL17A YIPF3 PLEKHB1 IL10RB-DT DDX19B LOC643072 CRLF3 EXOC4 ZNF221 LOC100130705 SUPT6H G2E3 STAG3L2 PIR ZDHHC12 IL32 IFI30 FUCA1 LOC283693 MRS2 CALCOCO1 SSR1
PIGN ATP6AP1 CCDC97 PIR-FIGF RHBDL2
